Organism: Homo sapiens
Source: Enrichr library DSigDB
Set type: genes related to a drug: targets, kinase assay hits, perturbation signatures and literature links
Resource: http://tanlab.ucdenver.edu/DSigDB/DSigDBv1.0/

Genes (25):
PITX1, PRDX2, CEBPZ, SLC7A1, GPX1, ATP1B1, PCBP1, KCNJ14, ABCB1, OPTN, PRDX1, CFB, AURKB, NDUFA5, CYP3A4, ATP8A2, BAZ2B, PAFAH2, HPD, SLC43A2, RBPJL, ATN1, BRIP1, PTBP2, TXN

Gene list: benzthiazide BOSS
